histone H3K9me2 methyltransferase activity
Mus musculus, Gene Ontology annotations

Catalysis of the reaction: N6,N6-dimethyl-L-lysyl9-[histone H3] + S-adenosyl-L-methionine = H+ + N6,N6,N6-trimethyl-L-lysyl9-[histone H3] + S-adenosyl-L-homocysteine. This reaction is the addition of a single methyl group to the dimethylated lysine residue at position 9 of histone H3, producing histone H3K9me3.

Identifier: GO:0140947
Synonyms: histone dimethyl-lysine(H3K9) N-methyltransferase activity (H3-K9 specific); histone H3K9me2 methylase activity
Parent terms: is a histone H3K9 methyltransferase activity
Aspect: molecular function
Evidence codes: EXP inferred from experiment; IEA electronic annotation; IGI genetic interaction; ISO sequence orthology; ISS sequence or structural similarity

Genes annotated directly (5):
- Suv39h2 (suppressor of variegation 3-9 2): enables, EXP PMID:11094092; IGI with Suv39h1 PMID:23451023; IEA; ISO
- Ehmt1 (euchromatic histone methyltransferase 1): enables, EXP PMID:24196706; IEA
- Setdb1 (SET domain, bifurcated 1): enables, EXP PMID:11791185; EXP PMID:22939622; IEA; ISO
- Setdb2 (SET domain, bifurcated 2): enables, IEA; ISS
- Suv39h1 (suppressor of variegation 3-9 1): enables, EXP PMID:10949293; IGI with Suv39h2 PMID:23451023; IEA; ISO; 1 more
